20369051-Table1
Homo sapiens, Enrichr library GeneSigDB

Study: PMID:20369051
Set type: gene signatures transcribed from tables of published papers
Resource: https://pubmed.ncbi.nlm.nih.gov/22110038/

Genes (9):
CXCR4, RAC1, RHOB, MARCKS, PIP5K1A, PTEN, IGFBP3, RASGRP2, IGF2R
